Organism: Rattus norvegicus
Source: miEAA, GO Annotations indirect mature

microRNAs (1):
- rno-miR-214-3p

microRNA set: NADH oxidation (GO:0006116)
